Peyer's patch morphogenesis
Macaca mulatta, Gene Ontology annotations

The process in which a Peyer's patch is generated and organized. Peyer's patches are typically found as nodules associated with gut epithelium with distinct internal structures including B- and T-zones for the activation of lymphocytes.

Identifier: GO:0061146
Parent terms: is a tissue morphogenesis; part of Peyer's patch development
Aspect: biological process
Evidence codes: IEA electronic annotation

Genes annotated directly (1):
- ARTN (artemin): involved in, IEA
